GO term: protein O-linked glycosylation
Species: Pseudomonas aeruginosa PAO1
Database: Gene Ontology annotations
Description: A glycoprotein biosynthetic process starting with the covalent linkage of carbohydrate or carbohydrate derivative unit via a glycosidic bond to the oxygen atom of a serine, threonine, hydroxylysine, hydroxyproline or tyrosine side chain in a protein, which can be further elongated with the sequential addition of sugar units resulting in the formation of a protein O-linked glycan.
Identifier: GO:0006493
Synonyms: protein amino acid O-linked glycosylation
Parent terms: is a glycoprotein biosynthetic process
Aspect: biological process
Evidence codes: IEA electronic annotation

Genes annotated directly (2):
- PA4818 (hypothetical protein): involved in, IEA
- arnT (4-amino-4-deoxy-L-arabinose lipid A transferase): involved in, IEA
